spindle variant
Caenorhabditis elegans, WormBase phenotype annotations

Any variation in the assembly, disassembly, arrangement, elongation or stabilization of the array of microtubules and associated molecules that forms between opposite poles of a eukaryotic cell during mitosis or meiosis and serves to move the duplicated chromosomes apart compared to control.

Identifier: WBPhenotype:0002414
Parent terms: is a cell division variant; is a microtubule organization biogenesis variant
Child terms with annotated genes: spindle defective early emb (242); spindle orientation variant (103); spindle pole pulling force variant (4); spindle oscillation variant (6); spindle assembly defective (28); spindle position variant (87); spindle absent (6); spindle aster variant (28)

Genes whose perturbation gives this phenotype (4):
- emb-1 (Anaphase-promoting complex subunit emb-1): (RNAi) WBPaper00036141
- emb-8 (NADPH--cytochrome P450 reductase): (allele) WBPaper00003469
- K10D2.5 (uncharacterized protein): (RNAi) WBPaper00036141
- rsa-1 (Serine/threonine-protein phosphatase 2A regulatory subunit rsa-1): (RNAi) WBPaper00038214

Further genes annotated to more specific terms (268):
perm-1, ama-1, sas-5, ubxn-2, puf-3, ekl-1, aspm-1, gpb-1, C36E8.4, skr-1, stu-10, fzy-1, ubc-12, K08E3.13, mbk-2, rpn-9, pph-4.1, emb-27, eftu-2, Y43F4B.12, par-1, dnj-12, Y43F4B.11, rack-1, pop-1,
spd-1, dhc-1, Y66D12A.16, dyn-1, cyk-3, tbcd-1, F44A2.3, arx-1, lin-44, dyrb-1, pfd-6, sas-1, rpn-3, ruvb-2, mei-2, tpxl-1, atad-3, nmy-2, bir-1, W10C8.17, car-1, csn-2, tba-1, klp-17, cyb-3,
saps-1, hcp-4, top-2, ric-8, ces-1, par-2, dnc-1, klp-18, rga-8, div-1, tba-2, F54E7.9, pry-1, Y92H12A.t1, Y95B8A.21, hst-1, lin-17, dlgr-1, mlc-4, zyg-1, cin-4, csnk-1, lit-1, let-92, rfc-3,
tgs-1, ddx-23, Y18D10A.29, sas-4, apo-4, use-1, rab-18, ces-2, pfd-1, AH10.10, imb-1, cmd-1, sart-3, cls-2, ify-1, T04A8.7, bmk-1, F35A5.8, wdr-20, F26E4.2, rho-1, mel-26, tbg-1, chp-1, nxt-1,
ppfr-1, sur-6, K06A5.2, mat-1, rib-2, eri-1, csn-4, rpt-6, apo-2, vrk-1, txdc-9, par-5, mis-12, ooc-3, Y56A3A.2, cpsf-4, C33D9.13, cyk-4, apo-3, Y110A7A.9, mel-28, spd-5, let-99, tac-1, klc-2,
lmn-1, spd-2, cyp-31A2, ZK1127.5, cdc-14, lrr-1, npp-9, rnr-2, mom-4, mei-1, par-6, cgh-1, cdc-48.2, skp-1, epg-2, F58B6.11, pfd-3, csn-3, ran-3, rib-1, pas-3, K07C11.11, pck-2, W03C9.5, such-1,
stu-11, mom-2, cdc-42, sas-2, klp-3, zen-4, tass-1, klp-19, mdf-2, mes-1, mex-6, smc-4, hcp-1, cap-2, cdl-1, skr-2, mig-14, apr-1, tbb-1, air-2, rab-11.1, pri-2, tost-1, cpsf-2, ect-2,
csn-6, C27D9.1, rrf-3, K08E3.11, cdc-48.1, aos-1, zyg-8, lpin-1, cye-1, wrm-1, kbp-2, dnj-11, F10E9.11, gsk-3, air-1, gip-1, ZK177.14, lat-1, pid-3, hmp-2, rab-7, spd-3, ima-3, C37A5.11, taf-5,
lin-5, spe-44, ptc-1, ran-1, F43G9.19, ima-2, enpl-1, spn-4, ipla-1, dli-1, dsh-1, sdn-1, kbp-4, csn-5, kca-1, him-10, bub-3, syf-1, mom-1, goa-1, nud-1, npp-1, rfl-1, knl-3, gpr-1,
zyg-11, dsh-2, kin-19, sas-6, kxd-1, K07C11.12, kbp-1, klp-16, csn-1, cdc-48.3, cdc-25.1, C17G10.13, dcn-1, tbb-2, gpr-2, knl-2, ptr-2, tat-5, klc-1, eat-3, klp-15, R06B9.7, hcp-2, T10B5.3, unc-73,
lis-1, paa-1, ooc-5, hel-1, mig-5, par-4, let-771, dnc-2, src-1, mom-5, cdk-4, ran-2, zyg-9, ZK858.5, klp-7, F43G9.14, par-3, gpa-16
